Relations of Homo sapiens PIP4K2C in curated interaction databases, through Pathway Commons

PIP4K2C interacts with ACTG1 (BioGRID) [PMID 35831314]; ACTR2 (BioGRID) [PMID 35271311]; AFF4 (BioGRID) [PMID 33961781]; AHCYL1 (BioGRID) [PMID 33961781]; AHCYL2 (IntAct/BioGRID) [PMID 28514442, 33961781]; AP3B1 (BioGRID) [PMID 33961781]; APBA3 (IntAct/BioGRID) [PMID 28514442, 33961781]; APP (BioGRID) [PMID 21832049]; ARHGAP22 (IntAct/BioGRID) [PMID 28514442, 33961781]; ARL6IP4 (IntAct/BioGRID) [PMID 26186194, 28514442, 33961781]; ASH2L (BioGRID) [PMID 31076518]; ASXL2 (BioGRID) [PMID 33995658]; ATG4C (BioGRID) [PMID 33961781]; BRAF (BioGRID) [PMID 27034005]; BRD2 (BioGRID) [PMID 31753913]; BRD3 (BioGRID) [PMID 30554943, 31753913, 33961781]; BRD4 (BioGRID) [PMID 31239290, 33961781]; BTK (HPRD) [PMID 15046600]; C12orf43 (BioGRID) [PMID 33961781]; CAB39 (BioGRID) [PMID 33961781]; CAMKV (IntAct/BioGRID) [PMID 28514442, 33961781]; CCDC85A (BioGRID) [PMID 33961781]; CD6 (BioGRID) [PMID 33961781]; CDK1 (BioGRID) [PMID 36736316]; CFTR (IntAct) [PMID 36012204].
PIP4K2C interacts with CHERP (BioGRID) [PMID 35271311]; CLTC (BioGRID) [PMID 35831314]; CSNK1A1 (BioGRID) [PMID 36736316]; CSNK1A1L (BioGRID) [PMID 36736316]; CSNK2A1 (BioGRID) [PMID 26344197, 36736316]; CSNK2A2 (IntAct/BioGRID) [PMID 23455922, 32707033, 36736316]; CSNK2A3 (BioGRID) [PMID 36736316]; CSNK2B (BioGRID) [PMID 26344197]; CT45A5 (BioGRID) [PMID 33961781]; CUL4B (BioGRID) [PMID 31973889]; DCAF16 (BioGRID) [PMID 33961781]; DCUN1D1 (BioGRID) [PMID 33961781]; DDX23 (BioGRID) [PMID 26344197]; DIP2C (BioGRID) [PMID 33961781]; DNAAF8 (IntAct/BioGRID) [PMID 28514442, 33961781]; DVL2 (BioGRID) [PMID 36398662]; EAF1 (IntAct/BioGRID) [PMID 26186194, 28514442, 33961781]; EDEM1 (BioGRID) [PMID 32423001]; EFTUD2 (BioGRID) [PMID 28515276]; ELAVL1 (BioGRID) [PMID 19322201]; ELOA (BioGRID) [PMID 24981860]; EPB41L3 (IntAct/BioGRID) [PMID 24366813]; EPB41L5 (BioGRID) [PMID 33961781]; FBXO25 (BioGRID) [PMID 23940030]; FLCN (BioGRID) [PMID 28656962].
PIP4K2C interacts with GOT1 (BioGRID) [PMID 33961781]; GPBP1L1 (IntAct/BioGRID) [PMID 28514442, 33961781]; GSPT2 (IntAct/BioGRID) [PMID 28514442, 33961781]; HAT1 (BioGRID) [PMID 35831314]; HDGFL2 (BioGRID) [PMID 33961781]; HIF1AN (IntAct/BioGRID) [PMID 28514442, 33961781]; HSD17B10 (IntAct/BioGRID) [PMID 29128334]; HSPD1 (BioGRID) [PMID 35271311]; HSPH1 (BioGRID) [PMID 35831314]; JUP (BioGRID) [PMID 35831314]; KARS1 (BioGRID) [PMID 24981860]; KAT6A (BioGRID) [PMID 33995658]; KIAA1549 (BioGRID) [PMID 27034005]; KIF1B (BioGRID) [PMID 35831314]; KIF2A (BioGRID) [PMID 35831314]; KNOP1 (BioGRID) [PMID 24981860]; LARP1 (BioGRID) [PMID 35831314]; LIG1 (BioGRID) [PMID 35831314]; LRPAP1 (BioGRID) [PMID 24981860]; LZTS2 (IntAct/BioGRID) [PMID 26186194, 28514442, 33961781]; MADD (BioGRID) [PMID 33961781]; MAFB (BioGRID) [PMID 31822558]; MAX (BioGRID) [PMID 33961781]; MED4 (IntAct/BioGRID) [PMID 25281560]; MEX3B (BioGRID) [PMID 29395067].
PIP4K2C interacts with MTPN (BioGRID) [PMID 26344197]; MYC (BioGRID) [PMID 29467282]; MYL9 (BioGRID) [PMID 26344197]; NCAPD3 (BioGRID) [PMID 26344197]; NF2 (BioGRID) [PMID 26549023]; NOLC1 (BioGRID) [PMID 33961781]; NOS1AP (BioGRID) [PMID 33961781]; NR2C2 (BioGRID) [PMID 30463901]; OGT (BioGRID) [PMID 32994395]; PAGE1 (BioGRID) [PMID 33961781]; PINK1 (BioGRID) [PMID 33961781]; PIP4K2A (IntAct/BioGRID) [PMID 24981860, 28514442, 33961781, 35271311]; PIP4K2B (BioGRID) [PMID 33961781]; PJA1 (BioGRID) [PMID 21461837]; PLCD3 (BioGRID) [PMID 33961781]; POC1B (IntAct/BioGRID) [PMID 28514442, 33961781]; POLA2 (BioGRID) [PMID 35831314]; PPFIA1 (BioGRID) [PMID 35831314]; PRICKLE3 (IntAct/BioGRID) [PMID 28514442, 33961781]; PRKN (BioGRID) [PMID 35256949, 35509820]; PRPF38A (BioGRID) [PMID 24981860]; PRPF8 (BioGRID) [PMID 26344197]; PSMB7 (BioGRID) [PMID 35831314]; PTCH1 (BioGRID) [PMID 26885983]; RASA2 (BioGRID) [PMID 33961781].
PIP4K2C interacts with RBMX (BioGRID) [PMID 35831314]; RFWD3 (BioGRID) [PMID 33961781]; RHOB (BioGRID) [PMID 31871319]; RIOK2 (BioGRID) [PMID 33961781, 36736316]; RNPS1 (BioGRID) [PMID 33961781]; RPAP3 (BioGRID) [PMID 35831314]; RPS21 (BioGRID) [PMID 24981860]; RTF1 (BioGRID) [PMID 33961781]; SCRIB (BioGRID) [PMID 33961781]; SKP1 (BioGRID) [PMID 26344197]; SLK (BioGRID) [PMID 35831314]; SMS (BioGRID) [PMID 35831314]; SNX27 (BioGRID) [PMID 34315543]; SPOUT1 (BioGRID) [PMID 24981860]; ST13 (BioGRID) [PMID 35831314]; STK11 (BioGRID) [PMID 33961781]; STRADA (BioGRID) [PMID 33961781]; SUN2 (IntAct/BioGRID) [PMID 28514442, 33961781]; SYT2 (BioGRID) [PMID 33961781]; TAOK2 (IntAct/BioGRID) [PMID 32707033]; TNFAIP8L1 (BioGRID) [PMID 35152003]; TNFRSF19 (IntAct/BioGRID) [PMID 28514442, 33961781]; TNFRSF1A (IntAct/BioGRID) [PMID 28514442, 33961781]; TNIP1 (BioGRID) [PMID 36898370]; TP53 (IntAct/BioGRID) [PMID 34591612, 34591642].
PIP4K2C interacts with TRIM33 (BioGRID) [PMID 35831314]; TRIM67 (BioGRID) [PMID 36215168]; TULP3 (IntAct/BioGRID) [PMID 28514442, 33187986, 33961781]; UBE2O (BioGRID) [PMID 36273042]; UBTF (BioGRID) [PMID 33961781]; USP7 (BioGRID) [PMID 35831314]; USP9X (BioGRID) [PMID 33961781]; WDR44 (BioGRID) [PMID 35831314]; WIF1 (BioGRID) [PMID 33961781]; WWC1 (BioGRID) [PMID 33961781]; YWHAB (BioGRID) [PMID 35831314]; ZCCHC10 (BioGRID) [PMID 33961781]; ZNF428 (IntAct/BioGRID) [PMID 28514442, 33961781]; ZRANB1 (BioGRID) [PMID 35944360]; ZRANB2 (IntAct/BioGRID) [PMID 26186194, 28514442, 33961781].